GO term: Ran protein signal transduction
Species: Candida albicans SC5314
Database: Gene Ontology annotations
Description: An intracellular signaling cassette in which a small monomeric GTPase of the Ran subfamily relays a signal.
Identifier: GO:0031291
Parent terms: is a small GTPase-mediated signal transduction
Aspect: biological process
Evidence codes: IEA electronic annotation

Genes annotated directly (1):
- CAALFM_C702780WA (Ran guanyl-nucleotide exchange factor): acts upstream of or within, IEA
